Organism: Mus musculus
Source: Gene Ontology annotations
Aspect: biological process
Evidence codes: IEA electronic annotation; IMP mutant phenotype; ISO sequence orthology

Genes annotated directly (3):
- Scn5a (sodium channel, voltage-gated, type V, alpha): involved in, IEA; ISO
- Cacna1d (calcium channel, voltage-dependent, L type, alpha 1D subunit): acts upstream of or within, IMP (occurs in cardiac pacemaker cell of sinoatrial node; occurs in sinoatrial node) PMID:12700358 | involved in, IEA; ISO
- Hcn4 (hyperpolarization-activated, cyclic nucleotide-gated K+ 4): involved in, IEA; ISO

GO term: membrane depolarization during SA node cell action potential
The process in which SA node cardiac muscle cell membrane potential changes in the depolarizing direction from the negative resting potential towards the positive membrane potential that will be the peak of the action potential.
Identifier: GO:0086046
Synonyms: membrane depolarization involved in regulation of SA node cardiac muscle cell action potential; membrane depolarization involved in regulation of SAN cardiac muscle cell action potential; membrane depolarization involved in regulation of sinoatrial node cardiac muscle cell action potential
Parent terms: is a membrane depolarization during cardiac muscle cell action potential; part of SA node cell action potential
